# induction of synaptic plasticity by chemical substance (GO:0051915)

Organism: Rattus norvegicus
Source: miEAA, GO Annotations indirect mature

microRNAs (1):
- rno-miR-181d-3p
